# combined oxidative phosphorylation deficiency 55

Organism: Drosophila melanogaster
Source: Alliance of Genome Resources disease annotations
Evidence codes: IEA electronic annotation

A combined oxidative phosphorylation deficiency that has material basis in homozygous, compound heterozygous, or heterozygous mutation in the POLRMT gene on chromosome 19p13.

Associated genes (1):
- PolrMT (RNA polymerase mitochondrial): implicated via orthology, IEA based on POLRMT (Hsa)

Identifier: DOID:0070428
Synonyms: COXPD55; POLRMT-RELATED CONDITION
Parent terms: is a autosomal genetic disease; is a combined oxidative phosphorylation deficiency
